microRNA set: CHIC2
Species: Homo sapiens
Database: miEAA, NPInter mature

microRNAs (29):
- hsa-miR-1183
- hsa-miR-124-3p
- hsa-miR-140-3p
- hsa-miR-197-3p
- hsa-miR-20b-3p
- hsa-miR-21-3p
- hsa-miR-29a-3p
- hsa-miR-29b-2-5p
- hsa-miR-29c-3p
- hsa-miR-3065-3p
- hsa-miR-3137
- hsa-miR-4270
- hsa-miR-432-3p
- hsa-miR-494-3p
- hsa-miR-495-3p
- hsa-miR-506-3p
- hsa-miR-548b-3p
- hsa-miR-548d-3p
- hsa-miR-548x-3p
- hsa-miR-549a-3p
- hsa-miR-570-3p
- hsa-miR-589-3p
- hsa-miR-634
- hsa-miR-665
- hsa-miR-7-1-3p
- hsa-miR-7-2-3p
- hsa-miR-767-3p
- hsa-miR-875-3p
- hsa-miR-890
